Cyclin
Homo sapiens, Human Protein Atlas

Genes (30):
CABLES1 CABLES2 CCNA1 CCNA2 CCNB1 CCNB2 CCNB3 CCNC CCND1 CCND2 CCND3 CCNE1 CCNE2 CCNF CCNG1 CCNG2 CCNH CCNI CCNI2 CCNJ CCNJL CCNK CCNL1 CCNL2 CCNO
CCNQ CCNT1 CCNT2 CCNY CCNYL1
